synaptic vesicle recycling (GO:0036465)
Homo sapiens, miEAA, GO Annotations indirect mature

microRNAs (223):
hsa-miR-1-3p, hsa-miR-101-3p, hsa-miR-103a-3p, hsa-miR-1180-5p, hsa-miR-1193, hsa-miR-1197, hsa-miR-1199-5p, hsa-miR-1207-5p, hsa-miR-122-5p, hsa-miR-124-3p, hsa-miR-1247-3p, hsa-miR-1250-3p, hsa-miR-125a-3p, hsa-miR-1266-3p, hsa-miR-128-1-5p, hsa-miR-128-3p, hsa-miR-130a-3p, hsa-miR-130b-3p, hsa-miR-132-3p, hsa-miR-139-3p, hsa-miR-140-3p, hsa-miR-143-3p, hsa-miR-144-3p, hsa-miR-149-5p, hsa-miR-153-5p,
hsa-miR-15a-5p, hsa-miR-16-5p, hsa-miR-181a-5p, hsa-miR-181b-5p, hsa-miR-181c-5p, hsa-miR-181d-5p, hsa-miR-185-5p, hsa-miR-18a-3p, hsa-miR-18a-5p, hsa-miR-18b-5p, hsa-miR-192-3p, hsa-miR-192-5p, hsa-miR-193b-3p, hsa-miR-195-5p, hsa-miR-19a-3p, hsa-miR-19b-3p, hsa-miR-203a-3p, hsa-miR-204-3p, hsa-miR-20a-5p, hsa-miR-210-3p, hsa-miR-215-5p, hsa-miR-216a-3p, hsa-miR-218-5p, hsa-miR-2355-5p, hsa-miR-2392,
hsa-miR-2467-3p, hsa-miR-25-3p, hsa-miR-26a-5p, hsa-miR-26b-5p, hsa-miR-27a-3p, hsa-miR-27b-3p, hsa-miR-3074-5p, hsa-miR-30a-5p, hsa-miR-30c-2-3p, hsa-miR-3123, hsa-miR-3130-3p, hsa-miR-3135b, hsa-miR-3150b-3p, hsa-miR-3153, hsa-miR-3154, hsa-miR-3179, hsa-miR-32-5p, hsa-miR-3202, hsa-miR-329-3p, hsa-miR-335-5p, hsa-miR-33a-5p, hsa-miR-34c-5p, hsa-miR-3619-5p, hsa-miR-362-3p, hsa-miR-363-3p,
hsa-miR-3652, hsa-miR-3662, hsa-miR-367-3p, hsa-miR-3681-3p, hsa-miR-377-5p, hsa-miR-3915, hsa-miR-3928-3p, hsa-miR-3941, hsa-miR-3945, hsa-miR-425-5p, hsa-miR-4253, hsa-miR-4257, hsa-miR-4258, hsa-miR-4262, hsa-miR-4270, hsa-miR-4293, hsa-miR-4302, hsa-miR-4306, hsa-miR-4307, hsa-miR-4311, hsa-miR-4328, hsa-miR-4423-5p, hsa-miR-4430, hsa-miR-4434, hsa-miR-4436b-3p,
hsa-miR-4438, hsa-miR-4441, hsa-miR-4476, hsa-miR-449b-3p, hsa-miR-4514, hsa-miR-4516, hsa-miR-451a, hsa-miR-4524b-3p, hsa-miR-4525, hsa-miR-4537, hsa-miR-454-5p, hsa-miR-455-3p, hsa-miR-4632-5p, hsa-miR-4644, hsa-miR-4646-5p, hsa-miR-4655-5p, hsa-miR-4659a-3p, hsa-miR-4659b-3p, hsa-miR-4668-5p, hsa-miR-4692, hsa-miR-4701-5p, hsa-miR-4707-3p, hsa-miR-4707-5p, hsa-miR-4716-5p, hsa-miR-4735-3p,
hsa-miR-4742-5p, hsa-miR-4747-5p, hsa-miR-4763-3p, hsa-miR-4770, hsa-miR-4781-3p, hsa-miR-4784, hsa-miR-4786-5p, hsa-miR-4793-3p, hsa-miR-4798-5p, hsa-miR-483-5p, hsa-miR-484, hsa-miR-491-5p, hsa-miR-497-5p, hsa-miR-500a-3p, hsa-miR-500b-3p, hsa-miR-5010-5p, hsa-miR-508-5p, hsa-miR-5093, hsa-miR-513a-5p, hsa-miR-5186, hsa-miR-5196-5p, hsa-miR-545-5p, hsa-miR-548m, hsa-miR-552-3p, hsa-miR-5587-3p,
hsa-miR-5693, hsa-miR-5703, hsa-miR-572, hsa-miR-583, hsa-miR-603, hsa-miR-6077, hsa-miR-6086, hsa-miR-6088, hsa-miR-614, hsa-miR-615-3p, hsa-miR-635, hsa-miR-6499-3p, hsa-miR-6501-5p, hsa-miR-6512-3p, hsa-miR-6516-5p, hsa-miR-664a-3p, hsa-miR-6720-5p, hsa-miR-6721-5p, hsa-miR-6731-5p, hsa-miR-6733-5p, hsa-miR-6735-5p, hsa-miR-6739-5p, hsa-miR-6743-3p, hsa-miR-6751-3p, hsa-miR-6754-5p,
hsa-miR-6760-5p, hsa-miR-6763-3p, hsa-miR-6770-5p, hsa-miR-6774-5p, hsa-miR-6778-3p, hsa-miR-6783-5p, hsa-miR-6795-3p, hsa-miR-6795-5p, hsa-miR-6801-5p, hsa-miR-6807-5p, hsa-miR-6808-5p, hsa-miR-6825-5p, hsa-miR-6826-3p, hsa-miR-6828-5p, hsa-miR-6841-3p, hsa-miR-6849-3p, hsa-miR-6862-5p, hsa-miR-6875-3p, hsa-miR-6876-5p, hsa-miR-6878-5p, hsa-miR-6879-5p, hsa-miR-6883-3p, hsa-miR-6887-3p, hsa-miR-6887-5p, hsa-miR-6893-5p,
hsa-miR-7-5p, hsa-miR-7106-5p, hsa-miR-7109-5p, hsa-miR-7114-3p, hsa-miR-7151-3p, hsa-miR-7152-5p, hsa-miR-744-3p, hsa-miR-744-5p, hsa-miR-764, hsa-miR-765, hsa-miR-766-3p, hsa-miR-767-5p, hsa-miR-769-5p, hsa-miR-7703, hsa-miR-7843-5p, hsa-miR-8085, hsa-miR-8485, hsa-miR-877-5p, hsa-miR-887-3p, hsa-miR-92a-3p, hsa-miR-92b-3p, hsa-miR-940, hsa-miR-9500
